GO term: negative regulation of oligodendrocyte apoptotic process
Species: Rattus norvegicus
Database: Gene Ontology annotations
Description: Any process that stops, prevents or reduces the frequency, rate or extent of oligodendrocyte apoptotic process.
Identifier: GO:1900142
Synonyms: down regulation of oligodendrocyte apoptotic process; down-regulation of oligodendrocyte apoptotic process; downregulation of oligodendrocyte apoptotic process
Parent terms: is a negative regulation of glial cell apoptotic process; is a regulation of oligodendrocyte apoptotic process
Regulates: negatively regulates oligodendrocyte apoptotic process
Aspect: biological process
Evidence codes: IDA direct assay; IEA electronic annotation; ISO sequence orthology; ISS sequence or structural similarity

Genes annotated directly (2):
- Gas6 (growth arrest specific 6): involved in, ISS; IEA; ISO
- Igf1 (insulin-like growth factor 1): involved in, IDA PMID:17577243
